Transcription factor: ZNF813 (zinc finger protein 813)
Species: Homo sapiens
Database: ChEA3, ARCHS4 co-expression library
Content: the 300 genes whose expression follows the factor's most closely across public RNA-seq samples

Co-expressed genes (300):
ZBTB8B, ZNF850, FAM221A, ZNF793, TCF23, CA5A, NPFFR1, HTN1, KIR3DX1, AP4S1, PKD1L2, ZNF431, HCAR1, ZNF891, OR7D2, TSLIG3C, CCDC122, NANOG, OLA1P3, ZNF713, MCF2L2, ZNF665, SDF4, MPV17L, SPATA6L,
ZNF320, GLB1L3, WTIP, ZNF557, FOXL2NB, F2RL3, ZNF556, ZBTB8A, NFE2L1, TLCD2, GYG2P1, MORN3, NUGGC, CFAP92, HELB, MINK1, CFAP69, TRIM73, ZNF774, TAOK2, ATXN7L3, PCDHA4, U2AF2, TMEM212, GANAB,
ASB3, PPP5D1P, ATP1A4, KIF6, C5AR2, ACOT11, TMEM266, ZNF674, NUCB1, COX18, UPF1, IZUMO2, MOGAT3, PCDHB1, ZNF626, ZSCAN30, GALR1, LRRC57, MRPS17P1, GNB1, GTF2IRD2, ZNF382, CATSPERG, CAPNS1, ZNF829,
APH1A, FAM227A, SEC61A1, GTF2IP7, ZNF562, CENPB, CA5B, GRINA, ZNF8, INPPL1, AKT1, PPP1R9B, ADGRD2, PCDHGA8, PRKACA, FAM228B, ZNF99, ZNF969P, PRPF19, ZNF814, NELFB, ZNF383, ZNF765, NMNAT1, TMEM105,
SBF1, SHISA9, PTGR2, KCNV1, SZRD1, PRKCSH, ACBD7, RAB5C, ZNF716, BCAS4, CYSLTR1, FER1L5, CCDC169, ZNF554, ZNF90, P2RX5-TAX1BP3, CIC, HNRNPA1P54, SCLY, P4HB, LRRC59, ARF3, ZNF785, ZNF101, CEACAM22P,
GNB2, SLC14A2, TMEM68, MOGS, POU5F2, FBXO48, ZBTB3, STPG1, ADAMTSL3, DVL1, MGAT4B, PTPA, STMND1, DNAJC5, PGBD4, ABHD18, ZNF675, ZNF506, CHMP4B, TSSC2, ZNF273, ISY1-RAB43, TMEM259, XPNPEP3, ASPA,
ZNF321P, FAM168B, RNFT2, SLFN12L, RAB1B, NXNL2, BAG6, CYP27C1, TRAF7, TMEM213, YKT6, ZNF486, TCAF2, ARHGDIA, TCEANC2, XKR9, PRRC2A, ZFP42, ANAPC2, LINC02210, SH2D3A, ZNF385C, FAM120A, ZNF26, METTL8,
DMC1, HYKK, CNR2, GEMIN6, PDZD7, INO80C, RHBG, RBM22P2, PLXNB2, SLC9A4, TIGD1, PAAF1, CCDC150, GPR82, METTL21A, EPPIN, CRIPTO3, SH3BP5L, ACOXL, KCTD19, OPRD1, ANKRD52, FGF13, SLC25A16, EFCAB12,
CTDNEP1, INTS1, CCDC125, ZNF519, MTND4P30, ZNF681, CDC42BPB, AFG2A, LHFPL5, TLE5, RAB35, ORC4, HINFP, MFN2, WDPCP, HNRNPUL2-BSCL2, USHBP1, ODF2L, LRRC74B, KDM5C, ZNF724, CCDC30, LASP1, ZKSCAN3, ERF,
SLC36A2, EIF4E, CLUH, SCAF1, TFE3, PDCD6IPP2, ATN1, RPS6KA5, ATP1A1, SLC35E3, TPD52L2, GADL1, PCBD2, TSPAN10, TMC2, EFCAB6, WHAMMP3, PDE4C, TMEM192, SNRNP70, SFXN2, PPP6R1, TPH2, NOP9, PLEKHD1,
MAS1, ACTG1P9, PDE11A, HTRA4, TRIM72, SACK1F, ABCA9, PLEKHM2, HDLBP, PRR19, PTGES3L, RILPL1, ZNF826P, CYB5R5, LRRC36, HDGF, POLN, PKM, HERC2P5, SKA1, GSTO2, HERC2P8, SMG5, PCDHA9, ZNF37BP,
ZNF70, PNPLA6, TOGARAM2, TEX9, ZNF396, ADAM15, INTU, TAF8, DMAC2L, BLTP2, AMD1P4, MTO1, ZNF100, TBC1D9B, CLSTN1, SUZ12P1, OLA1P2, EIF4G1, CHPF2, PSPN, EYS, FBXO15, ZNF426, EFCAB3, MEIOC
